Transcription factor: PURB (purine rich element binding protein B)
Species: Homo sapiens
Database: ChEA3 tissue library, adipose
Content: genes co-expressed with the factor in samples of this tissue

Co-expressed genes (300):
SYNCRIP, MSL2, MAGI3, ARFGEF1, QKI, AEBP2, ZSWIM6, CNOT6, PPP2R5E, TENT4B, SP4, TRIP12, HNRNPK, SON, NONOP2, XIAP, RSBN1, DHX15, DDX3X, CPEB4, VEZF1, SP3, SPAG9, KPNA4, PALS1,
EIF4G2, PUM2, MEX3C, CDK17, ZNF207, ZBTB18, MBNL2, MBNL1, BRCA1, PUM1, SMAD4, UBE2D3, HNRNPA3, LRP6, SEC14L1P1, SGMS1, RC3H2, CTNNB1, DDX6, ARF6, AFF4, SRSF1, ZNF800, MOB1B, PTBP3,
DDX5, STAG1, DYRK1A, NUP153, CPEB3, CDK13, EMSY, OTUD4, EPC2, MAP2K4, CNOT6L, PAFAH1B1, CELF1, RALGAPB, HNRNPR, ETF1, CTD-2179L22.1, SRSF10, TNKS2, ZNF148, WDR26, VPS54, PAPOLA, RP11-775J23.2, MED13,
RP11-603K19.1, TPP2, RPL7P14, C6orf62, RP11-382J24.2, RELCH, DNAH12, MEF2A, MTMR2, EIF3EP1, GSPT1, PHF20L1, SETP6, SOCS4, RP11-161H23.10, BCAS2P2, HNRNPA2B1, NPM1P8, XDH, USP9X, CYCSP52, BTBD7, PDS5A, SUMO4, AL138479.3,
RP11-288H12.3, RPL7P57, C1GALT1P1, RP11-177C12.4, IRX4, RPL7L1P12, HNRNPA1L2, AC109631.1, KDM6A, BCLAF1, EED, PPP4R3A, THAP12P9, SUZ12, RP11-241J12.3, RP4-682C21.2, MAPK8, LARP4P, PRDM9, MAPRE1P1, PDIA3P1, FASLG, PON1, PSMD8P1, RP11-334L9.1,
VDAC2P2, BMPR2, DPP8, CDC42P5, RP11-1012A1.7, KB-1205A7.1, RP1-130L23.1, RP11-482L11.1, AC091654.7, RP11-697N18.1, FLT1P1, TUBB4BP2, CTD-2623N2.3, HSP90B2P, RP11-956A19.1, RP11-166J22.1, OR7E162P, RP11-804H8.5, UBBP1, RP11-384B12.2, RP11-641C17.1, CTB-85P21.1, RP11-481K9.4, RPS23P7, SEC14L3,
SEPTIN7P8, RP11-452K20.1, RP11-77I22.4, RPL21P6, HNRNPH1P3, RP11-305L7.5, EIF4A1P6, CNN2P10, PICALM, RP11-39C10.1, AC010492.2, RP11-447H19.1, RP11-490K7.1, APPL1, RP1-28C20.1, RP6-218J18.2, UBBP4, BTF3L4P3, RAP1BP1, CTNNA1P1, ACTR3, HSP90AB6P, RP11-369G6.2, YWHAEP5, RP11-512F24.1,
RP4-775C13.1, HMGB1P12, SUMO1P1, RPL7P11, HNRNPA3P2, RP11-615I2.3, RP4-580O19.2, CALM2P3, TOMM20P2, RP11-759L5.2, RP11-147K6.2, MYL6P2, RPSAP31, RP11-296A18.5, ARL6IP1P1, RP11-265B8.5, SLC25A5P5, RP11-28P17.3, CTC-448F2.3, PGAM1P2, GNAI2P1, RP11-367J7.4, TUBB8P6, RP11-329A14.2, RPS19P1,
RP4-803A2.1, AC125238.2, RPS3AP22, EIF5P1, RAP1AP, RP11-416L21.2, RP11-343B5.1, HMGN2P40, RP3-406A7.1, RPL10L, RPL10P1, TUBB1P1, RPL18P13, RPS4XP10, RPS4XP17, RP11-1084J3.1, KRT8P33, RP3-406A7.3, KRT18P43, CTD-2501O3.2, TUBB4BP7, HNRNPA1P56, ACTBL2, AC078899.1, DAZAP2P1,
H3P38, RP1-182O16.1, RPL7AP60, HNRNPA1P18, RPS4XP6, PSMA6P1, RPS15AP9, CFL1P4, HNRNPA1P64, CTD-2102P23.1, RP5-836E8.1, RP11-126D17.1, HNRNPKP1, HLA-DRB8, PTBP1P, DDX6P1, TBPL2, RPL29P24, RP11-272G22.2, RPL21P13, KRT8P5, RP11-214N15.5, PSMC1P11, AF131215.1, TUBB8P9,
CCT5P2, RP11-104D3.2, AC009502.1, ACTN4P1, CTD-2122P11.1, SNAP23P1, HNRNPA1P43, HSPD1P7, BTF3P7, RP11-204K16.1, NPM1P43, RPL5P29, RP11-574M7.2, RP1-22N22.1, RP11-829H16.2, RPSAP28, RPL31P11, FCF1P6, CDV3P1, BRAFP1, RPS4XP19, PRPF40A, TUBAP2, RPL34P33, ACTG1P11,
ACTG1P2, HIPK1, PKLR, YWHAQP7, SAR1AP1, RP11-313E4.1, HNRNPA3P15, PFN1P11, HNRNPH1P2, NPM1P46, AC006445.6, CCT4P1, PSMC1P3, CLIC1P1, RP11-676M6.1, PHF2P2, AC004854.5, AC009413.2, RHBDF1P1, BZW1P1, BRD7P5, ATP6V1E1P1, RP11-215P8.1, RP11-389O22.4, TBX4
